# Peptidase family A28 

Organism: Homo sapiens
Source: HGNC gene groups

References: PMID:32193351, PMID:32521225.

Members (5):
- NRIP2 (nuclear receptor interacting protein 2)
- NRIP3 (nuclear receptor interacting protein 3)
- DDI2 (DDI proteasomal shuttling factor 2)
- ASPRV1 (aspartic peptidase retroviral like 1)
- DDI1 (DDI proteasomal shuttling factor 1)

Identifier: HGNC group 2098
